# goiter

Organism: Rattus norvegicus
Source: Rat Genome Database disease ontology annotations
Evidence codes: IEP expression pattern; ISO sequence orthology

A thyroid gland disease that involves an abnormal enlargement of the thyroid gland.

Genes annotated directly (47):
- Tpo (thyroid peroxidase): ISO from CTD PMID:12564727
- Scn4a (sodium voltage-gated channel alpha subunit 4): ISO from ClinVar PMID:1310898
- Tnfrsf13b (TNF receptor superfamily member 13B): ISO from ClinVar PMID:16007086
- Chek2 (checkpoint kinase 2): ISO from ClinVar PMID:10617473
- Nlrp3 (NLR family, pyrin domain containing 3): ISO from ClinVar PMID:11687797
- Cubn (cubilin): ISO from ClinVar PMID:25741868
- Nod2 (nucleotide-binding oligomerization domain containing 2): ISO from ClinVar PMID:11385576
- Dmd (dystrophin): ISO from ClinVar PMID:28492532
- Mccc2 (methylcrotonyl-CoA carboxylase subunit 2): ISO from ClinVar PMID:25741868
- Dicer1 (dicer 1 ribonuclease III): ISO from ClinVar PMID:28492532
- Lrsam1 (leucine rich repeat and sterile alpha motif containing 1): ISO from ClinVar PMID:25741868
- Myh11 (myosin heavy chain 11): ISO from ClinVar PMID:25741868
- Gjb2 (gap junction protein, beta 2): ISO from ClinVar PMID:10376574
- Nf1 (neurofibromin 1): ISO from ClinVar PMID:25741868
- Stk11 (serine/threonine kinase 11): ISO from ClinVar PMID:25741868
- Scn11a (sodium voltage-gated channel alpha subunit 11): ISO from ClinVar PMID:16199547
- Kcnd3 (potassium voltage-gated channel subfamily D member 3): ISO from ClinVar PMID:25741868
- Slc39a13 (solute carrier family 39 member 13): ISO from ClinVar PMID:28492532
- Clcn5 (Cl-/H+ antiporter 5): ISO from CTD PMID:16306076
- Itgam (integrin subunit alpha M): ISO from ClinVar PMID:25741868
- Plod3 (procollagen-lysine, 2-oxoglutarate 5-dioxygenase 3): ISO from ClinVar PMID:28492532
- Spg11 (SPG11 vesicle trafficking associated, spatacsin): ISO from ClinVar PMID:18079167
- Fancg (FA complementation group G): ISO from ClinVar PMID:25741868
- Rps20 (ribosomal protein S20): ISO from ClinVar PMID:17576681
- Msh6 (mutS homolog 6): ISO from ClinVar PMID:17531815
- Cr2 (complement C3d receptor 2): ISO from ClinVar PMID:28492532
- Mpz (myelin protein zero): ISO from ClinVar PMID:14711881
- Col12a1 (collagen type XII alpha 1 chain): ISO from ClinVar PMID:25741868
- Gins1 (GINS complex subunit 1): ISO from ClinVar PMID:28492532
- Dsp (desmoplakin): ISO from ClinVar PMID:25741868
- mt-Co1 (cytochrome c oxidase I, mitochondrial): ISO from ClinVar PMID:15647368
- Brip1 (BRCA1 interacting DNA helicase 1): ISO from ClinVar PMID:16280053
- Apc (APC regulator of WNT signaling pathway): ISO from ClinVar PMID:1316610
- Tg (thyroglobulin): ISO from CTD PMID:24582622 | susceptibility, ISO PMID:1752952
- Mitf (melanocyte inducing transcription factor): ISO from ClinVar PMID:25741868
- Tgfb2 (transforming growth factor, beta 2): ISO from ClinVar PMID:22772368
- Tek (TEK receptor tyrosine kinase): IEP PMID:11397875
- Mpo (myeloperoxidase): ISO from ClinVar PMID:15108282
- Cdh1 (cadherin 1): ISO from ClinVar PMID:20921021
- Slc26a4 (solute carrier family 26 member 4): ISO from ClinVar PMID:10874637; ISO PMID:12974744; ISO from CTD PMID:15279074
- Med12 (mediator complex subunit 12): ISO from ClinVar PMID:25741868
- Card11 (caspase recruitment domain family, member 11): ISO from ClinVar PMID:17576681
- Ctnna1 (catenin alpha 1): ISO from ClinVar PMID:28492532
- Lrp2 (LDL receptor related protein 2): ISO from ClinVar PMID:25741868
- Col5a2 (collagen type V alpha 2 chain): ISO from ClinVar PMID:28492532
- Notch1 (notch receptor 1): ISO from ClinVar PMID:25741868
- Wrn (WRN RecQ like helicase): ISO from ClinVar PMID:25741868

Genes annotated directly: ISO from ClinVar (4):
Ash1l, Lrp5, Scaf1, Utrn

Further genes annotated to more specific terms (77):
- Aagab (alpha- and gamma-adaptin binding protein)
- Adipoq (adiponectin, C1Q and collagen domain containing)
- Adrb2 (adrenoceptor beta 2)
- Alpl (alkaline phosphatase, biomineralization associated)
- Arid5b (AT-rich interaction domain 5B)
- B3gnt2 (UDP-GlcNAc:betaGal beta-1,3-N-acetylglucosaminyltransferase 2)
- Btnl2 (butyrophilin-like 2)
- C4a (complement C4A (Rodgers blood group))
- C4b (complement C4B)
- Ca1 (carbonic anhydrase 1)
- Cat (catalase)
- Ccl2 (C-C motif chemokine ligand 2)
- Cd4 (Cd4 molecule)
- Cd40 (CD40 molecule)
- Cd40lg (CD40 ligand)
- Cldn9 (claudin 9)
- Col4a1 (collagen type IV alpha 1 chain)
- Ctla4 (cytotoxic T-lymphocyte-associated protein 4)
- Cyp1a1 (cytochrome P450, family 1, subfamily a, polypeptide 1)
- Diaph1 (diaphanous-related formin 1)
- Dnmt1 (DNA methyltransferase 1)
- Eng (endoglin)
- Esr2 (estrogen receptor 2)
- Fas (Fas cell surface death receptor)
- Fkbp1b (FKBP prolyl isomerase 1B)
- Foxi1 (forkhead box I1)
- Gc (vitamin D binding protein)
- Gstp1 (glutathione S-transferase pi 1)
- Icam1 (intercellular adhesion molecule 1)
- Ifih1 (interferon induced with helicase C domain 1)
- Ifng (interferon gamma)
- Igf1 (insulin-like growth factor 1)
- Igf1r (insulin-like growth factor 1 receptor)
- Il10 (interleukin 10)
- Il13 (interleukin 13)
- Il17a (interleukin 17A)
- Il18 (interleukin 18)
- Il1a (interleukin 1 alpha)
- Il1b (interleukin 1 beta)
- Il1rn (interleukin 1 receptor antagonist)
- Il2 (interleukin 2)
- Il23r (interleukin 23 receptor)
- Il3 (interleukin 3)
- Il4 (interleukin 4)
- Il6 (interleukin 6)
- Il6r (interleukin 6 receptor)
- Itgb3 (integrin subunit beta 3)
- Kcnj10 (potassium inwardly-rectifying channel, subfamily J, member 10)
- Kif1a (kinesin family member 1A)
- Lta (lymphotoxin alpha)
- Mthfr (methylenetetrahydrofolate reductase)
- Ogg1 (8-oxoguanine DNA glycosylase)
- Otof (otoferlin)
- Pdcd1 (programmed cell death 1)
- Pparg (peroxisome proliferator-activated receptor gamma)
- Pten (phosphatase and tensin homolog)
- Ptgs2 (prostaglandin-endoperoxide synthase 2)
- Ptpn22 (protein tyrosine phosphatase, non-receptor type 22)
- Rnaset2 (ribonuclease T2)
- Rspo4 (R-spondin 4)
- RT1-Ba (RT1 class II, locus Ba)
- RT1-Bb (RT1 class II, locus Bb)
- RT1-CE13 (RT1 class I, locus CE13)
- RT1-Db1 (RT1 class II, locus Db1)
- Scd (stearoyl-CoA desaturase)
- Serpine1 (serpin family E member 1)
- Stat4 (signal transducer and activator of transcription 4)
- Stat6 (signal transducer and activator of transcription 6)
- Tgfb1 (transforming growth factor, beta 1)
- Tnf (tumor necrosis factor)
- Tnfrsf8 (TNF receptor superfamily member 8)
- Tnfsf8 (TNF superfamily member 8)
- Tp53 (tumor protein p53)
- Tshb (thyroid stimulating hormone subunit beta)
- Tshr (thyroid stimulating hormone receptor)
- Vdr (vitamin D receptor)
- Vegfa (vascular endothelial growth factor A)

Identifier: DOID:12176
Synonyms: goiters; goitre
Parent terms: is a thyroid gland disease
Child terms with annotated genes: Graves' disease (72); nodular goiter (11)
